Organism: Saccharomyces cerevisiae S288C
Source: Gene Ontology annotations
Aspect: biological process
Evidence codes: IMP mutant phenotype

Genes annotated directly (1):
- PRM1 (pheromone-regulated protein PRM1): involved in, IMP (part of cytogamy) PMID:11062271; IMP (part of cytogamy) PMID:15590839

Further genes annotated to more specific terms (11):
- FUS1 (Fus1p)
- STE2 (alpha-factor pheromone receptor STE2)
- LRG1 (GTPase-activating protein LRG1)
- FIG1 (Fig1p)
- AXL1 (Axl1p)
- RSR1 (Ras family GTPase RSR1)
- BUD3 (Bud3p)
- FUS2 (Fus2p)
- KEL1 (Kel1p)
- FIG2 (Fig2p)
- STE3 (Ste3p)

GO term: cell-cell fusion
A cellular process in which two or more cells combine together, their plasma membrane fusing, producing a single cell. In some cases, nuclei fuse, producing a polyploid cell, while in other cases, nuclei remain separate, producing a syncytium.
Identifier: GO:0140253
Synonyms: cell cell fusion; plasma membrane fusion
Parent terms: is a cellular process
Child terms with annotated genes: cytogamy (12)
